# L-methionine (S)-S-oxide reductase activity

Organism: Sus scrofa
Source: Gene Ontology annotations
Aspect: molecular function
Evidence codes: IBA biological aspect of ancestor

Catalysis of the reaction: [thioredoxin]-disulfide + L-methionine + H2O = L-methionine (S)-S-oxide + [thioredoxin]-dithiol.

Genes annotated directly (1):
- MSRA (methionine sulfoxide reductase A): enables, IBA

Identifier: GO:0033744
Synonyms: methionine-S-oxide reductase activity
Parent terms: is a oxidoreductase activity, acting on a sulfur group of donors, disulfide as acceptor
